Organism: Sus scrofa
Source: Gene Ontology annotations
Aspect: molecular function
Evidence codes: IEA electronic annotation

Genes annotated directly (3):
- FTO (FTO alpha-ketoglutarate dependent dioxygenase): enables, IEA
- ALKBH1 (alkB homolog 1, histone H2A dioxygenase): enables, IEA
- ALKBH7 (alkB homolog 7): enables, IEA

GO term: tRNA demethylase activity
Catalysis of the removal of a methyl group from one or more positions within a tRNA molecule.
Identifier: GO:1990984
Parent terms: is a oxidative RNA demethylase activity; is a catalytic activity, acting on a tRNA
